MP_ABNORMAL_ORBIT_MORPHOLOGY
Mus musculus, MSigDB 2026.2.Mm, Mammalian Phenotype Ontology

any structural anomaly of the bony ring that supports the eyeball and supporting tissues and is formed by parts of several cranial bones

Exact source: MP:0010030

Members (18):
Bex3, Ednra, Fgfr2, Foxc2, Foxf2, Gli3, Hyal2, Lmna, Ltbp3, Mmp14, Otx1, Otx2, Rarb, Rarg, Ror2, Tcof1, Tmem53, Tnfsf11
